Epstein-Barr virus Latent membrane protein 2 (EBV LMP2)
Therapeutic Target Database, clinical trial target

Gene: EBV LMP2
Synonyms: Terminal protein; Latent membrane protein 2
Class: Herpesviridae LMP-2
Function: Isoform LMP2B may be a negative regulator of isoform LMP2A.

Drugs by highest clinical status
Phase 1: LMP-1/LMP-2 CTLs (modulator)
Investigative: Ad5f35-LMPd1-2-transduced autologous dendritic cells
